Organism: Homo sapiens
Source: Probes & Drugs

Targets (4):
- KIT (KIT proto-oncogene, receptor tyrosine kinase): biochemical pActivity 5.66
- MET (MET proto-oncogene, receptor tyrosine kinase): biochemical pActivity 7.14
- KDR (kinase insert domain receptor): biochemical pActivity 5.62
- FLT3 (fms related receptor tyrosine kinase 3): biochemical pActivity 6.11

Compound: PD134533
